GO term: positive regulation of gonadotropin secretion
Species: Macaca mulatta
Database: Gene Ontology annotations
Description: Any process that activates or increases the frequency, rate or extent of the regulated release of a gonadotropin.
Identifier: GO:0032278
Synonyms: positive regulation of gonadotrophin secretion; up regulation of gonadotropin secretion; up-regulation of gonadotropin secretion; upregulation of gonadotropin secretion
Parent terms: is a regulation of gonadotropin secretion; is a positive regulation of hormone secretion; is a positive regulation of multicellular organismal process
Regulates: positively regulates gonadotropin secretion
Child terms with annotated genes: positive regulation of luteinizing hormone secretion (1); positive regulation of follicle-stimulating hormone secretion (1)
Aspect: biological process
Evidence codes: IEA electronic annotation

Genes annotated directly (2):
- KISS1R (KISS1 receptor): involved in, IEA
- GNAQ (G protein subunit alpha q): involved in, IEA

Further genes annotated to more specific terms (2):
INHBB, KISS1
